GO term: insulin binding
Species: Macaca mulatta
Database: Gene Ontology annotations
Description: Binding to insulin, a polypeptide hormone produced by the islets of Langerhans of the pancreas in mammals, and by the homologous organs of other organisms.
Identifier: GO:0043559
Parent terms: is a protein binding; is a peptide hormone binding
Aspect: molecular function
Evidence codes: IEA electronic annotation; ISS sequence or structural similarity

Genes annotated directly (1):
- INSR (insulin receptor): enables, IEA; ISS

Genes annotated directly: enables, IEA (4):
- PIK3R1 (phosphoinositide-3-kinase regulatory subunit 1)
- IDE (insulin degrading enzyme)
- IGF1R (insulin like growth factor 1 receptor)
- C2CD2L (C2CD2 like)
